Gene list: ZNF382
Species: Homo sapiens
Database: Harmonizome dataset Pathway Commons Protein-Protein Interactions
Description: zinc finger protein 382. This gene encodes a KRAB domain zinc finger transcription factor (KZNF). KZNFs play critical roles in the regulation of many cellular processes including differentiation, proliferation and apoptosis. The encoded protein inhibits activating protein 1 (AP-1) and nuclear factor kappa-B (NF-kB) signaling and may function as a tumor suppressor in multiple carcinomas. This gene is found in a cluster with other zinc finger protein genes on the long arm of chromosome 19, and alternatively spliced transcript variants encoding multiple isoforms have been observed for this gene. [provided by RefSeq, Feb 2012] (NCBI Entrez Gene Database, 84911)
Link: http://www.ncbi.nlm.nih.gov/gene/84911
Set type: interacting protein
Association: protein-protein associations from low-throughput or high-throughput protein-protein interaction data
Measurement: association by data aggregation

Genes (3):
UBC, CBX1, TRIM28
